# Nucleus pulposus cell, Bone marrow

Organism: Homo sapiens
Source: CellMarker 2.0
Tissue: Bone marrow
Condition: normal

Marker genes (7):
- ACAN (aggrecan): experiment (PMID 32489577)
- KRT8 (keratin 8): experiment (PMID 32489577)
- KRT18 (keratin 18): experiment (PMID 32489577)
- SOX9 (SRY-box transcription factor 9): experiment (PMID 32489577)
- KRT19 (keratin 19): experiment (PMID 32489577)
- COL2A1 (collagen type II alpha 1 chain): experiment (PMID 32489577)
- FOXF1 (forkhead box F1): experiment (PMID 32489577)

Cell Ontology: CL:0002564
Papers: High BMPR2 expression leads to enhanced SMAD1/5/8 signalling and GDF6 responsiveness in human adipose-derived stem cells: implications for stem cell therapies for intervertebral disc degeneration. Journal of tissue engineering 2020 (PMID 32489577)
